# PMC5655326-41598 2017 14370 MOESM3 ESM.xlsx-gProfiler DN-T

Organism: Homo sapiens
Source: Enrichr library Rummagene signatures
Set type: gene sets mined from supplementary tables of open-access papers
Resource: https://rummagene.com/

Labelled down (48):
GCHFR PPP1R13L RETREG2 COIL FAM133B VAC14 TMEM52 NBR1 EGFL7 TFEB CKLF H2AC8 PPP1R35 ANKRD44 SIK2 SNF8 PCSK4 CUEDC1 SNRPB SMN2 RPGR TBP BIN2 SMN1 COPZ2
THAP12 H2AC4 TCERG1 MYO1H CDK2 TFPI2 LAT CKS1B RGL3 RPGRIP1 CCDC174 CTDP1 FAM133A SLC16A11 FANCC PLA2G12A HABP4 CAMTA1 LIME1 ETV4 PITPNC1 TYROBP MACROD2

Study: PMC5655326
